Gene list: MP_ABNORMAL_ORIENTATION_OF_COCHLEAR_HAIR_CELL_STEREOCILIARY_BUNDLES
Species: Mus musculus
Database: MSigDB 2026.2.Mm, Mammalian Phenotype Ontology
Description: misorientation or rotation of inner and/or outer hair cell stereociliary bundles, resulting in defective planar cell polarity of the inner ear sensory epithelium
Exact source: MP:0004522

Members (35):
Adgrv1 Bbs1 Bbs4 Cdh23 Celsr1 Clrn1 Cobl Dchs1 Dvl3 Eya1 Fat4 Fgfr1 Gpsm2 Grxcr2 Jag2 Lrp6 Mkks Mks1 Myo6 Myo7a Nr2f1 Osbpl2 Pcdh15 Pou1f1 Ptk7
Ptprq Ripor2 Scrib Sec24b Tomt Ush1c Ush1g Usp53 Vangl1 Vangl2
